Transcription factor: ZNF546 (zinc finger protein 546)
Species: Homo sapiens
Database: ChEA3 tissue library, heart
Content: genes co-expressed with the factor in samples of this tissue

Co-expressed genes (300):
ZNF283, INO80D, POLK, MTO1, ZBTB25, HYCC2, ZNF793, ZNF44, ZNF780B, TTC21B, MCPH1, ZNF829, RORA, HERC1, LONP2, SLC25A16, NMNAT1, ZNF470, ZNF674, DLEU1, ZNF615, KAT6B, CDKL5, ZNF790, BCLAF3,
MYO9A, SMG1P1, ZNF529, RP11-9J18.1, ZNF17, NCMAP, ZNF774, ZNF527, ZBTB20, CAPS2, CTD-2245F17.3, KRIT1, PCDHB11, MORC3, CUL5, ZNF549, ZNF26, DPY19L2P2, ZNF788P, RP11-47I22.4, SSTR2, GPATCH2L, ZNF333, MPV17L, KLRD1,
USP8, ZNF680, PEX1, ZNF595, ZNF208, QTMAN, KIF6, PUS7L, ZNF548, N4BP2L2, MKLN1, TMEM212, KCNB1, ZNF490, ARL17B, ZNF562, MYCBP2, CREB1, RP11-153M7.3, ZNF141, SRGAP3, FAM221A, ZNF37BP, DGKE, OPRD1,
KIAA2012, ZNF717, CARINH, ZNF91, SMARCA2, ZNF483, SYNJ2BP, GOLGA8R, TULP4, RP11-226E21.4, ARK2N, PHC3, SCAND2P, RPSAP36, SLC16A10, BIRC6, SMIM8, FAM13A, PXMP4, AGO3, NUGGC, LRRC57, RRN3P1, CTD-2554C21.2, SMG1P5,
EML1, ZNF573, USH2A, SLC12A6, TRPM7, ZNF493, EFCAB3, ERCC6L2, ASH1L, CA5B, EPC1, PFN1P2, TPH2, APOL4, DIS3L, ZNF772, ANO5, RAB11FIP2, STX17, SIGLEC8, LNPEP, ZNF805, DNAH3, STK3, ATOSA,
HDAC9, DMD, ZNF37A, DNAI4, ZSCAN30, WDFY3, FILIP1, GUCY1A2, TRIM52, ATAD2B, ZNF41, FAM227A, ZNF736, ANKRD36C, XIAP, ZBTB44, TCEANC2, TMEM144, CCR4, STARD13, FGD4, SLC13A4, ZRANB1, KRT18P31, ZNF543,
RP11-252A24.2, CEP350, DMAC2L, MINDY2, RICTOR, HELB, SENP7, FNIP1, GANC, ASB3, GIGYF2, RBMS3, SMG1P3, KRABD5, RP11-1023L17.1, FANCC, RP11-568K15.1, ITGA9, ACVR2A, ANKRD26, CECR7, SMIM31, NPFFR1, HNRNPA1P54, DTWD1,
REV3L, ZNF273, GK5, RP11-308D16.2, ZNF554, SPG11, CATSPER2, CRPPA, CH17-472G23.4, ALPK1, SCART1, CRX, ZNF268, GK, ZNF619, ABCC9, KCNN3, HSD17B2, ZNF431, RDH16, CA5A, HTRA4, NPHP3-ACAD11, ZNF585B, MFAP3,
SNX13, LPP, GLIPR1L2, EFCAB13, ZNF728, RP11-153I24.5, AKAP13, ZBTB1, WHAMMP2, PRKG1, C6orf163, EDRF1, SIDT1, CHST12, ZC3H12C, ADAM32, ZNF568, MTHFD2L, SETDB2, MAP3K2, LRRC58, AKR1B15, LY9, ERAP1, IYD,
ZNF780A, RASAL2, SMG1, PDE12, FBXO25, ZNF33A, SLC25A53, TLN2, ESR2, FAM135A, CFAP107, ZNF442, AL023806.1, NR3C2, WDR17, DISC1, ZBTB35, DPY19L4, USF3, EEF2K, CCDC122, GPHN, BDP1, ASXL2, HECTD1,
AP5M1, ADCY10P1, CCDC171, ZNF559, CCT6A3P, RALGAPA1, PROX2, PDCD6IPP2, ABCB4, SLC3A1, ARHGAP5, AKAP9, TNRC6B, ZNF480, ZFX, EFCAB6, FOXP2, LRRC37A16P, DENND6A, PRR4, OR7D2, PTPRG, KIR3DX1, VPS8, AP000769.1,
ZNF426, MPDZ, TMEM192, SAG, DDX60L, AFG1L, SZT2, HTN3, BMS1P1, CCDC30, GUSBP9, MTERF1, GVINP1, NPM1P8, ARFGEF1, PGR, IGFL4, GEMIN6, ZNF776, ZNF519, PHLDB2, C12orf60, ZNF791, ZNF225, KMT2E
